# Syncytiotrophoblast, Placenta

Organism: Homo sapiens
Source: CellMarker 2.0
Tissue: Placenta
Condition: normal

Marker genes (7):
- SDC1 (syndecan 1): experiment (PMID 34813178)
- S100P (S100 calcium binding protein P): experiment (PMID 34813178)
- CD63 (CD63 molecule): experiment (PMID 34813178)
- MUC16 (mucin 16, cell surface associated): experiment (PMID 34813178)
- CYP19A1 (cytochrome P450 family 19 subfamily A member 1): single-cell sequencing (PMID 28830992)
- CGA (glycoprotein hormones, alpha polypeptide): experiment (PMID 34813178); single-cell sequencing (PMID 28830992)
- GH2 (growth hormone 2): single-cell sequencing (PMID 28830992)

Cell Ontology: CL:0000525
Papers: Integrative single-cell and cell-free plasma RNA transcriptomics elucidates placental cellular dynamics. Proceedings of the National Academy of Sciences of the United States of America 2017 (PMID 28830992) | Establishment of Trophoblast-Like Tissue Model from Human Pluripotent Stem Cells in Three-Dimensional Culture System. Advanced science (Weinheim, Baden-Wurttemberg, Germany) 2021 (PMID 34813178)
